Organism: Mus musculus
Source: miEAA, NPInter mature

microRNAs (9):
- mmu-miR-126a-5p
- mmu-miR-154-3p
- mmu-miR-185-5p
- mmu-miR-1894-3p
- mmu-miR-1982-3p
- mmu-miR-345-3p
- mmu-miR-3473a
- mmu-miR-382-3p
- mmu-miR-882

microRNA set: Por
